Organism: Danio rerio
Source: ZFIN single-gene phenotypes, by affected structure or process (part 4 of 15)
Aspect: zebrafish anatomy
Further genes annotated only to more specific terms: 4075

Genes whose perturbation gives this phenotype, continued:
- rplp1: (decreased length) AB + MO1-rplp1 ZDB-PUB-140317-34; (quality) rplp1<hi1444Tg> ZDB-PUB-060503-2
- nr2f1b (nuclear receptor subfamily 2, group F, member 1b): (decreased amount) TL + MO4-nr2f1b ZDB-PUB-151119-11; (dead) nr2f1b<sud22/sud22> ZDB-PUB-240124-11
- larp6b: (absent) larp6b<kg153/kg153> (AB) ZDB-PUB-200216-3
- nfe2: (increased amount) nfe2<mi4002/mi4002> (AB/TL) ZDB-PUB-161008-6; (decreased amount) nfe2<mi4002/mi4002> (AB/TL) ZDB-PUB-161008-6
- vnk: (shape) vnk<m609> (AB) ZDB-PUB-060503-2
- stag1b: (increased amount) stag1b<nz205/nz205> (WIK) ZDB-PUB-201229-41; (decreased amount) stag1b<nz205/nz205> (WIK) ZDB-PUB-201229-41
- ncor1: (wholly posteriorized) WT + MO1-ncor1 ZDB-PUB-090914-38; (wholly posteriorized) WT + MO2-ncor1 ZDB-PUB-090914-38
- spi1b: (decreased amount) WT + MO1-spi1b ZDB-PUB-191204-3; (decreased amount) WT + MO1-spi1b ZDB-PUB-161220-10; (increased amount) spi1b<hkz24/hkz24> ZDB-PUB-161215-22
- unm_tm42e: (shape) unm_tm42e<tm42e> ZDB-PUB-060503-2
- mir124-1 (microRNA 124-1): (increased amount) WT + MO1-mir124-1 ZDB-PUB-150711-3
- adrb3b: (viability) WT + MO1-adrb3b ZDB-PUB-090629-12
- cdt1: (decreased amount) cdt1<zju601/zju601> (AB) ZDB-PUB-231114-23; (viability) cdt1<zju601/zju601> (AB) ZDB-PUB-231114-23; (dead) cdt1<zju601/zju601> (AB) ZDB-PUB-231114-23
- nsfb: (decreased amount) nsfb<au18/au18> (AB) ZDB-PUB-151201-3; (decreased pigmentation) nsfb<au13/au13> ZDB-PUB-151201-3; (curved) nsfb<au18/au18> (AB) ZDB-PUB-151201-3; 4 more
- unm_ty103a: (shape) unm_ty103a<ty103a> ZDB-PUB-060503-2
- trmt11: (increased amount) AB + MO1-trmt11 ZDB-PUB-160319-6
- unm_tm339: (anterior-posterior axis decreased length) unm_tm339<tm339/tm339> ZDB-PUB-970210-9; (shape) unm_tm339<tm339/tm339> ZDB-PUB-970210-9; (viability) unm_tm339<tm339/tm339> ZDB-PUB-970210-9; 1 more
- elovl2: (very long-chain fatty acid biosynthetic process decreased occurrence) AB + CRISPR3-elovl2 + CRISPR4-elovl2 ZDB-PUB-201208-33
- stk3: (decreased length) WT + MO1-stk3 ZDB-PUB-140516-4; (viability) stk3<mw96/mw96> ZDB-PUB-200524-5
- bbs7: (anterior-posterior axis decreased length) WT + MO1-bbs7 ZDB-PUB-131205-1; (anterior-posterior axis decreased length) WT + MO1-bbs7 ZDB-PUB-140513-124; (anterior-posterior axis decreased length) WT + MO1-bbs7 ZDB-PUB-131107-5
- kif14: (increased curvature) kif14<sa24165/sa24165> ZDB-PUB-181103-10; (increased curvature) WT + MO1-kif14 ZDB-PUB-181103-10; (increased curvature) WT + MO1-kif14 + MO4-tp53 ZDB-PUB-181103-10; 2 more
- clmpa: (decreased amount) AB + MO3-clmpa ZDB-PUB-250109-172; (decreased length) WT + MO1-clmpa ZDB-PUB-120105-13; (decreased length) WT + MO2-clmpa ZDB-PUB-120105-13; 2 more
- slc1a2b: (decreased length) WT + MO1-slc1a2b ZDB-PUB-111122-26; (decreased length) slc1a2b<zh7/zh7> ZDB-PUB-211101-7; (partially paralysed) slc1a2b<tk57/tk57> ZDB-PUB-111122-26; 9 more
- unm_m463: (shape) unm_m463<m463> (AB) ZDB-PUB-060503-2
- rcl1: (absent) rcl1<hi2452Tg/hi2452Tg> (AB) ZDB-PUB-210522-5; (absent) rcl1<zju1/zju1> (AB) ZDB-PUB-210522-5
- anp32e: (decreased life span) anp32e<la013501Tg/la013501Tg> ZDB-PUB-180223-37; (decreased amount) anp32e<la013501Tg/la013501Tg> ZDB-PUB-180223-37; (morphology) anp32e<la013501Tg/la013501Tg> ZDB-PUB-180223-37
- dtx1: (increased amount) TU + MO1-dtx1 ZDB-PUB-151231-7; (decreased amount) TU + MO1-dtx1 ZDB-PUB-151231-7
- mcc: (decreased length) WT + MO2-mcc ZDB-PUB-140904-5; (curved ventral) WT + MO2-mcc ZDB-PUB-140904-5; (curved ventral) WT + MO1-mcc ZDB-PUB-140904-5; 1 more
- nme2b.1: (decreased amount) WT + MO2-nme2b.1 ZDB-PUB-110408-1
- flncb: (dead) WT + MO2-flncb + MO4-tp53 ZDB-PUB-161224-6; (decreased life span) WT + MO2-flncb + MO4-tp53 ZDB-PUB-161224-6; (decreased mobility) WT + MO4-flncb ZDB-PUB-150414-8
- twn: (shape) twn<m359> (AB) ZDB-PUB-060503-2
- unm_m611: (shape) unm_m611<m611> (AB) ZDB-PUB-060503-2
- sox6: (increased amount) AB + MO1-sox6 ZDB-PUB-161124-2; (decreased size) sox6<i291/i291> ZDB-PUB-150212-2
- stil: (curved dorsal) stil<hi1262Tg/hi1262Tg> ZDB-PUB-020521-9; (lethal (sensu genetics)) stil<cz299/cz299> (AB) ZDB-PUB-070629-19; (dead) stil<da15/da15> ZDB-PUB-000309-36; 4 more
- jam3b: (increased amount) jam3b<sa37/sa37> ZDB-PUB-191220-3
- nsmce2: (decreased length) WT + MO1-nsmce2 + MO2-nsmce2 ZDB-PUB-140812-15
- unm_tu46: (viability) unm_tu46<tu46/tu46> ZDB-PUB-970210-9
- col17a1a: (decreased length) WT + MO1-col17a1a ZDB-PUB-100806-2; (viability) WT + MO1-col17a1a ZDB-PUB-100806-2
- sema3ab: (increased length) WIK + CRISPR1-sema3ab + CRISPR2-sema3ab ZDB-PUB-190122-2; (increased weight) WIK + CRISPR1-sema3ab + CRISPR2-sema3ab ZDB-PUB-190122-2
- plk1: (viability) plk<tg290/tg290> ZDB-PUB-970210-25; (viability) plk<ty105b/ty105b> ZDB-PUB-970210-25; (lethal (sensu genetics)) plk<tg290/tg290> ZDB-PUB-060503-2; 4 more
- rbm24a: (decreased amount) WT + MO6-rbm24a ZDB-PUB-191212-11; (viability) WT + MO4-rbm24a ZDB-PUB-120223-14; (decreased amount) rbm24a<sdu28/sdu28> ZDB-PUB-201011-7; 2 more
- tmem216: (viability) tmem216<zf3394/zf3394> (AB/TU) ZDB-PUB-200721-5; (dead) tmem216<uab13/uab13> (AB) ZDB-PUB-221220-6; (anterior-posterior axis decreased length) WT + MO1-tmem216 ZDB-PUB-100601-27; 8 more
- crkl: (edematous) TU + CRISPR2-crkl + CRISPR3-crkl + CRISPR4-crkl + CRISPR5-crkl ZDB-PUB-200615-13
- bmpr2a: (anterior-posterior axis decreased length) WT + MO2-bmpr2a ZDB-PUB-080226-7; (anterior-posterior axis decreased length) WT + MO1-bmpr2a ZDB-PUB-080226-7
- arhgef11: (lethal (sensu genetics)) WT + MO1-arhgef11 ZDB-PUB-070212-15
- caprin2: (wholly dorsalized) TU + MO1-caprin2 ZDB-PUB-080908-2; (wholly dorsalized) TU + MO2-caprin2 ZDB-PUB-080908-2; (shape) TU + MO1-caprin2 ZDB-PUB-080908-2
- chd3: (decreased size) WT + MO2-chd3 ZDB-PUB-151109-1
- adrb1: (viability) WT + MO1-adrb1 ZDB-PUB-090629-12
- rbm19: (decreased acidity) rbm19<fw07g/fw07g> ZDB-PUB-081203-9; (brush border structure) rbm19<fw07g/fw07g> (TL) ZDB-PUB-030728-19; (organismal quality) rbm19<fw07g/fw07g> (TL) ZDB-PUB-030728-19
- piezo1: (dead) WT + MO1-piezo1 ZDB-PUB-120417-7; (monstrous) WT + MO1-piezo1 ZDB-PUB-120417-7; (decreased length) piezo1<ou2048/ou2048> ZDB-PUB-240124-4
- gata1a: (decreased amount) WT + MO1-gata1a ZDB-PUB-170126-1; (dead) gata1a<m651/m651> ZDB-PUB-091023-68; (heme absent) gata1a<m651/m651>; sd2Tg ZDB-PUB-180630-3; 1 more
- asip2b: (cortisol increased amount) asip2b<tlv07/tlv07> ZDB-PUB-190611-2
- trappc6b: (decreased life span) WT + MO1-trappc6b ZDB-PUB-170621-9
- lpar2a: (increased amount) AB + MO1-lpar2a ZDB-PUB-171215-5
- unm_tl55: (shape) unm_tl55<tl55> ZDB-PUB-060503-2
- prpf31: (increased amount) prpf31<hzu12/hzu12> ZDB-PUB-210123-13; (decreased amount) WT + MO1-prpf31 ZDB-PUB-101108-35; (increased curvature) prpf31<hzu12/hzu12> ZDB-PUB-210123-13; 5 more
- arglu1a: (decreased life span) WT + MO1-arglu1a + MO4-tp53 ZDB-PUB-190131-4
- unm_dtdi3: (decreased length) unm_dtdi3<dtdi3> (TU) ZDB-PUB-060503-2
- acvr2aa: (lethal (sensu genetics)) WT + MO1-acvr2aa ZDB-PUB-050701-3; (decreased length) WT + MO1-acvr2aa ZDB-PUB-050701-3
- unm_tn20b: (shape) unm_tn20b<tn20b> ZDB-PUB-060503-2
- clp1: (dead) clp1<amc1/amc1> ZDB-PUB-140513-86; (dead) clp1<amc2/amc2> ZDB-PUB-140513-86
- eef1a2: (increased curvature) WT + MO1-eef1a2 ZDB-PUB-170916-10; (increased curvature) WT + MO2-eef1a2 ZDB-PUB-170916-10; (decreased amount) WT + MO1-eef1a2 ZDB-PUB-170916-10; 1 more
- myl7: (increased amount) myl7<az2/az2> ZDB-PUB-171007-6; (increased amount) myl7<az1/az1> ZDB-PUB-171007-6
- sbl: (lethal (sensu genetics)) sbl<to4/to4> ZDB-PUB-060503-2
- f5: (decreased life span) f5<mi4006/mi4006> ZDB-PUB-190608-2; (viability) f5<mi4006/mi4006> ZDB-PUB-190608-2; (decreased amount) f5<mi4006/mi4006> ZDB-PUB-190608-2; 2 more
- dtymk: (dTMP kinase activity decreased process quality) dtymk<zf3834/zf3834> (AB) ZDB-PUB-211221-7
- bzj: (curved ventral) bzj<m527> (AB) ZDB-PUB-990105-3; (shape) bzj<m527> (AB) ZDB-PUB-060503-2; (curved ventral) bzj<m453> (AB) ZDB-PUB-990105-3; 1 more
- itga3b: (decreased length) itga3b<tj2b> ZDB-PUB-060503-2
- slc39a6: (increased amount) slc39a6<zf3165/zf3165> ZDB-PUB-190312-2; (decreased amount) slc39a6<zf3165/zf3165> ZDB-PUB-190312-2
- htra1a: (wholly dorsalized) WT + MO1-htra1a ZDB-PUB-120907-8; (decreased length) WT + MO1-htra1a ZDB-PUB-120907-8; (elongated) WT + MO1-htra1a ZDB-PUB-120907-8
- fbxw4: (neoplastic, invasive) fbxw4<dhiD2Tg/+> ZDB-PUB-090622-8; (neoplastic, invasive) fbxw4<dhiD1Tg/+> ZDB-PUB-090622-8; (neoplastic, invasive) fbxw4<dhi2058Tg/+> ZDB-PUB-090622-8
- unm_tc265b: (movement behavioral quality) unm_tc265b<tc265b/tc265b> ZDB-PUB-970210-9
- brd: (lethal (sensu genetics)) brd<tc265z/tc265z> ZDB-PUB-060503-2; (viability) brd<tm46y/tm46y> ZDB-PUB-970210-19; (lethal (sensu genetics)) brd<tm46y/tm46y> ZDB-PUB-060503-2; 15 more
- nr5a1b (nuclear receptor subfamily 5, group A, member 1b): (11-oxotestosterone decreased amount) nr5a1b<b1389/b1389> ZDB-PUB-210317-11; (estradiol decreased amount) nr5a1b<b1389/b1389> ZDB-PUB-210317-11; (increased mass) nr5a1b<b1389/b1389> ZDB-PUB-210317-11; 2 more
- scn4ab: (morphology) WT + MO1-scn4ab ZDB-PUB-140728-23; (decreased length) WT + MO1-scn4ab ZDB-PUB-140728-23
- pomt1: (viability) pomt1<sa14667/sa14667> (AB) ZDB-PUB-240126-13; (decreased length) pomt1<sa14667/sa14667> (AB) ZDB-PUB-240126-13; (absent) pomt1<sa14667/sa14667> (AB) ZDB-PUB-240126-13
- hemgn: (hemoglobin decreased amount) hemgn<nuz2/+> ZDB-PUB-180814-1; (hemoglobin decreased amount) hemgn<nuz2/nuz2> ZDB-PUB-180814-1; (hemoglobin decreased amount) hemgn<nuz4/nuz4> ZDB-PUB-180814-1; 2 more
- smc2: (decreased amount) smc2<zf3798/zf3798> (AB) ZDB-PUB-210929-8; (decreased amount) smc2<zf3797/zf3797> (AB) ZDB-PUB-210929-8; (increased amount) smc2<zf3797/zf3797> (AB) ZDB-PUB-210929-8; 3 more
- rab5c: (curved ventral) WT + MO2-rab5c + MO3-rab5c ZDB-PUB-090429-4; (anterior-posterior axis curved) WT + MO1-rab5c + MO4-tp53 ZDB-PUB-141206-3; (decreased amount) WT + MO1-rab5c ZDB-PUB-210514-9; 1 more
- alk: (decreased amount) alk<ya343/ya343> (AB) ZDB-PUB-171029-7
- fer: (increased amount) AB + MO3-fer ZDB-PUB-171124-4; (posterior region lacks parts or has fewer parts of type nucleate erythrocyte) AB + MO3-fer ZDB-PUB-171124-4; (decreased amount) AB + MO3-fer ZDB-PUB-171124-4; 5 more
- ap1g1 (adaptor related protein complex 1 subunit gamma 1): (lacks parts or has fewer parts of type pectoral fin) AB + MO1-ap1g1 ZDB-PUB-131218-4
- nup93: (edematous) nup93<hi4Tg/hi4Tg> ZDB-PUB-961219-19
- zmynd11: (increased amount) zmynd11<ihb803/ihb803> ZDB-PUB-181017-10; (dorsal region decreased distribution) zmynd11<ihb802/ihb802> ZDB-PUB-181017-10; (increased amount) zmynd11<ihb802/ihb802> ZDB-PUB-181017-10; 3 more
- usp25: (decreased size) WT + MO1-usp25 ZDB-PUB-100105-30
- lmo4la: (decreased amount) lmo4a<uob100/uob100> ZDB-PUB-180315-2
- nphs2: (curved dorsal) WT + MO3-nphs2 ZDB-PUB-140213-9; (lethal (sensu genetics)) AB + MO2-nphs2 ZDB-PUB-070820-10
- hes3: (increased amount) her3<nch1/nch1> (WIK) ZDB-PUB-230126-4; (increased distribution) her3<nch1/nch1> (WIK) ZDB-PUB-230126-4; (decreased length) her3<nch2/nch2> (WIK) ZDB-PUB-230126-4; 4 more
- vps4a: (increased amount) vps4a<st201/st201> ZDB-PUB-241027-6
- gabrg2: (decreased life span) gabrg2<udm302/udm302> ZDB-PUB-191005-4
- btbd9 (BTB domain containing 9): (decreased size) WT + MO1-btbd9 ZDB-PUB-151109-1; (anatomical axis decreased size) WT + MO1-btbd9 ZDB-PUB-151109-1
- unm_tu227: (viability) unm_tu227<tu227/tu227> ZDB-PUB-970210-34; (decreased mobility) unm_tu227<tu227/tu227> ZDB-PUB-970210-34
- dact1: (decreased size) WT + MO1-dact1 ZDB-PUB-041115-3
- foxl1: (increased amount) foxl1<nfl1/nfl1> (AB) ZDB-PUB-220728-10; (decreased amount) foxl1<nfl1/nfl1> (AB) ZDB-PUB-220728-10
- apex1: (increased amount) WT + MO4-apex1 + MO4-tp53 ZDB-PUB-190427-6; (decreased amount) WT + MO4-apex1 + MO4-tp53 ZDB-PUB-190427-6; (increased amount) WT + MO4-apex1 ZDB-PUB-190427-6; 5 more
- unm_m246: (shape) unm_m246<m246> (AB) ZDB-PUB-060503-2
- ttll3: (anterior-posterior axis curved ventral) AB/TU + MO3-ttll3 ZDB-PUB-110131-16
- tpbg1b (trophoblast glycoprotein 1b): (dorsal region decreased distribution) WT + MO1-tpbg1b ZDB-PUB-111129-1
- psm6: (lethal (sensu genetics)) psm6<zf122/zf122> (AB) ZDB-PUB-080826-21
- erc1b: (decreased length) kim<m533/m533> (AB) ZDB-PUB-970210-31
- taf6: (quality) taf6<hi80aTg> ZDB-PUB-060503-2
- msi1b: (decreased length) RW + MO1-msi1b ZDB-PUB-120326-17; (increased curvature) RW + MO1-msi1b ZDB-PUB-120326-17; (decreased length) RW + MO2-msi1b ZDB-PUB-120326-17; 2 more
- esrp1: (decreased amount) esrp1<crg1/crg1> ZDB-PUB-180921-17
- tdp2b: (decreased length) WT + MO1-tdp2b + MO2-tdp2b ZDB-PUB-071129-9
- sparc: (lethal (sensu genetics)) AB + MO2-sparc ZDB-PUB-080429-7; (decreased amount) AB + MO3-sparc ZDB-PUB-121206-1; (decreased length) AB + MO2-sparc ZDB-PUB-080429-7; 3 more
- fscn1a: (decreased amount) TU + MO1-fscn1a ZDB-PUB-160823-6; (decreased amount) fscn1a<ioz100/ioz100> ZDB-PUB-160823-6
- slc45a2 (solute carrier family 45 member 2): (colorless) slc45a2<ti225/ti225> ZDB-PUB-970108-4; (decreased pigmentation) slc45a2<b4/b4> ZDB-PUB-170411-6; (lacks all parts of type melanocyte) slc45a2<b4/b4> ZDB-PUB-970108-4; 1 more
- myrf: (female sterile) myrf<ue70/ue70> (TL) ZDB-PUB-210922-24
- usp11 (ubiquitin specific peptidase 11): (decreased size) AB + MO1-usp11 ZDB-PUB-100105-30
- unm_tm276d: (circling) unm_tm276d<tm276d/tm276d> ZDB-PUB-970210-34; (decreased behavioural activity) unm_tm276d<tm276d/tm276d> ZDB-PUB-970210-34; (unbalanced) unm_tm276d<tm276d/tm276d> ZDB-PUB-970210-34
- degs1: (dihydroceramide increased amount) AB/TU + MO2-degs1 ZDB-PUB-190109-14; (decreased mobility) AB/TU + MO2-degs1 ZDB-PUB-190109-14; (movement quality) AB/TU + MO2-degs1 ZDB-PUB-190109-14; 1 more
- rabl3 (RAB, member of RAS oncogene family-like 3): (decreased length) rabl3<zf3183/zf3183> ZDB-PUB-190814-13
- nampt1: (decreased amount) cz3331Tg + MO1-nampt1 ZDB-PUB-240430-8; (decreased length) nampt1<t10pm/t10pm>; cz3331Tg + MO1-nampt1 ZDB-PUB-240430-8; (NAD(+) decreased amount) nampt1<t10pm/t10pm>; cz3331Tg ZDB-PUB-240430-8; 7 more
- b3gat3: (anterior-posterior axis dwarf-like) b3gat3<hi307Tg/hi307Tg> ZDB-PUB-110110-31
- sltn: (lethal (sensu genetics)) sltn<tg208/tg208> ZDB-PUB-060503-2; (viability) sltn<tg208/tg208> ZDB-PUB-970210-32
- dachb: (decreased amount) AB + MO2-dachb + MO4-tp53 ZDB-PUB-210116-9
- cfap161: (anterior-posterior axis curved) AB + MO3-cfap161 ZDB-PUB-140821-3
- usb1: (decreased amount) AB + MO3-usb1 ZDB-PUB-151103-3; (decreased size) AB + MO4-usb1 ZDB-PUB-151103-3; (decreased size) AB + MO3-usb1 ZDB-PUB-151103-3
- unm_tj243: (shape) unm_tj243<tj243> ZDB-PUB-060503-2
- dhx37: (anterior-posterior axis decreased length) WT + MO3-dhx37 ZDB-PUB-150404-2; (anterior-posterior axis decreased length) dhx37<ws09771Tg/ws09771Tg> ZDB-PUB-150404-2
- sch: (lethal (sensu genetics)) sch<tr284/tr284> ZDB-PUB-060503-2; (decreased length) sch<tr284/tr284> ZDB-PUB-060503-2; (shape) sch<tr284/tr284> ZDB-PUB-060503-2
- celsr3: (viability) celsr3<w65/w65> (AB) ZDB-PUB-110823-11; (viability) AB/TL + CRISPR1-celsr3 + CRISPR2-celsr3 + CRISPR3-celsr3 + CRISPR4-celsr3 + CRISPR5-celsr3 + CRISPR6-celsr3 ZDB-PUB-240303-6
- unm_tz214a: (shape) unm_tz214a<tz214a/tz214a> ZDB-PUB-970210-25; (shape) unm_tz214a<tz214a> ZDB-PUB-060503-2
- inpp5ka: (decreased length) AB + MO3-inpp5ka ZDB-PUB-170214-14
- tan: (viability) tan<tg299c/tg299c> ZDB-PUB-970210-25; (lethal (sensu genetics)) tan<to216b/to216b> ZDB-PUB-060503-2; (viability) tan<to216b/to216b> ZDB-PUB-970210-25; 1 more
- zmat2: (dorsalized) WT + MO2-zmat2 + MO3-zmat2 ZDB-PUB-200422-26
- hspg2: (decreased length) WT + MO1-hspg2 ZDB-PUB-080429-1; (decreased length) WT + MO3-hspg2 ZDB-PUB-080429-1; (increased amount) co26Tg + MO4-hspg2 ZDB-PUB-210309-5; 3 more
- tle3b: (decreased amount) tle3b<ihb354/ihb354> ZDB-PUB-200724-27
- hspa12b: (decreased length) WT + MO1-hspa12b ZDB-PUB-060921-13; (decreased length) WT + MO2-hspa12b ZDB-PUB-060921-13
- pak4: (anterior-posterior axis shortened) EKW + MO3-pak4 + MO4-pak4 + MO5-pak4 ZDB-PUB-121012-22
- odad3: (shape) odad3<ts272> ZDB-PUB-060503-2; (curved) AB + MO2-odad3 ZDB-PUB-240716-2; (curved ventral) odad3<ts272/ts272> ZDB-PUB-140906-2
- ppp1cbl: (anterior-posterior axis decreased length) WT + MO1-ppp1cbl ZDB-PUB-130927-15; (anterior-posterior axis shortened) WT + MO1-ppp1cbl ZDB-PUB-130927-15; (anterior-posterior axis curved) WT + MO1-ppp1cbl ZDB-PUB-130927-15
- nnt: (reactive oxygen species increased amount) nnt<au111/au111> (AB) ZDB-PUB-230627-36
- jag1a (jagged canonical Notch ligand 1a): (decreased length) AB + MO6-jag1a ZDB-PUB-230601-32; (decreased length) AB + MO7-jag1a ZDB-PUB-230601-32
- bbs2 (Bardet-Biedl syndrome 2): (anterior-posterior axis decreased length) WT + MO3-bbs2 ZDB-PUB-131205-1; (decreased length) bbs2<lri82/lri82> ZDB-PUB-201217-8; (anterior-posterior axis decreased length) WT + MO3-bbs2 ZDB-PUB-140513-124
- sav1: (viability) sav1<mw95/mw95> ZDB-PUB-200524-5; (dead) sav1<mw95/mw95> ZDB-PUB-200524-5
- utp25: (increased amount) utp25<hi429Tg/hi429Tg> (AB) ZDB-PUB-200627-4; (decreased life span) utp25<hi429Tg/hi429Tg> (AB) ZDB-PUB-170307-1; (viability) utp25<hi429Tg/hi429Tg> (AB) ZDB-PUB-170307-1
- unm_t30238: (tectum increased size) unm_t30238<t30238> (TU) ZDB-PUB-060606-1
- prps1b: (decreased amount) prps1b<hg19/hg19> ZDB-PUB-160720-9
- slc43a1a: (edematous) WT + MO2-slc43a1a ZDB-PUB-090518-25
- gne (glucosamine (UDP-N-acetyl)-2-epimerase/N-acetylmannosamine kinase): (dead) gne<rm4/rm4> ZDB-PUB-221115-3; (decreased length) WT + MO1-gne ZDB-PUB-140410-12; (curved) gne<rm4/rm4> ZDB-PUB-221115-3; 3 more
- grin2ba: (decreased amount) grin2ba<sbu310/+> ZDB-PUB-220924-1
- aqp1a.1 (aquaporin 1 (Colton blood group) a, tandem duplicate 1): (decreased amount) WT + MO1-aqp1a.1 ZDB-PUB-151218-1
- birc5b: (dead) birc5b<p1aiue> ZDB-PUB-130605-11
- rfc2: (lethal (sensu genetics)) rfc2<ck179a/ck179a> ZDB-PUB-241008-4; (viability) rfc2<ck179a/ck179a> ZDB-PUB-241008-4
- rtn4a: (decreased amount) AB + MO15-rtn4a ZDB-PUB-170714-14
- sec63 (SEC63 homolog, protein translocation regulator): (curved lateral) WT + MO1-sec63 ZDB-PUB-130610-74; (lethal (sensu genetics)) sec63<st67/st67> ZDB-PUB-120807-44
- gdf2: (anterior-posterior axis decreased length) la116Tg; sd2Tg + MO1-gdf2 ZDB-PUB-130904-34; (dorsal-ventral axis decreased length) la116Tg; sd2Tg + MO1-gdf2 ZDB-PUB-130904-34
- ndufa7: (increased amount) zf3504Tg + MO1-ndufa7 ZDB-PUB-201002-204
- wdr73: (decreased pigmentation) WIK + MO1-wdr73 ZDB-PUB-150416-6
- sv2a: (decreased amount) sv2a<lv105/+> (AB) ZDB-PUB-220611-12; (dead) sv2a<lv105/lv105> (AB) ZDB-PUB-220611-12; (viability) sv2a<lv105/lv105> (AB) ZDB-PUB-220611-12; 3 more
- disc1: (lacks parts or has fewer parts of type facial nerve motor nucleus) rw0Tg + MO5-disc1 ZDB-PUB-110901-1; (lacks parts or has fewer parts of type trigeminal motor nucleus) rw0Tg + MO5-disc1 ZDB-PUB-110901-1; (lacks parts or has fewer parts of type cranial nerve X) rw0Tg + MO5-disc1 ZDB-PUB-110901-1; 6 more
- gbp4: (decreased amount) WT + MO1-gbp4 ZDB-PUB-160702-7
- mast3b: (decreased length) knu3Tg + CRISPR1-mast3b + CRISPR2-mast3b + CRISPR3-mast3b + CRISPR4-mast3b ZDB-PUB-220202-14
- zfx: (behavioural activity) zfx<ck183a/ck183a> ZDB-PUB-240208-2; (behavioral quality) zfx<ck183a/ck183a> ZDB-PUB-240208-2
- actn2b: (refractivity) AB + MO2-actn2b ZDB-PUB-120125-17; (decreased size) AB + MO2-actn2b ZDB-PUB-120125-17
- psen1 (presenilin 1): (increased amount) WT + MO6-psen1 ZDB-PUB-170618-5; (decreased amount) WT + MO6-psen1 ZDB-PUB-170618-5; (decreased size) WT + MO1-psen1 ZDB-PUB-060210-19; 1 more
- qdprb.1 (quinoid dihydropteridine reductase b, tandem duplicate 1): (glutamine increased amount) AB + MO1-qdprb.1 ZDB-PUB-190418-19; (decreased amount) AB + MO1-qdprb.1 ZDB-PUB-190418-19; (glutamine increased amount) AB + MO1-qdprb.1 + MO4-tp53 ZDB-PUB-190418-19; 1 more
- selenoh: (dead) selenoh<hi2737Tg/hi2737Tg> ZDB-PUB-160903-3; (decreased life span) selenoh<hi2737Tg/hi2737Tg> ZDB-PUB-160903-3; (increased amount) selenoh<hi2737Tg/hi2737Tg> ZDB-PUB-160903-3; 3 more
- lin28b: (increased amount) lin28b<zf3291/zf3291> ZDB-PUB-191204-20; (increased amount) lin28b<zf3292/zf3292> ZDB-PUB-191204-20; (dead) WT + MO1-lin28b ZDB-PUB-140429-12; 6 more
- lof: (quality) lof<t2> ZDB-PUB-060503-2
- cgasa: (decreased pigmentation) WT + MO1-cgasa ZDB-PUB-150515-5
- dly: (lethal (sensu genetics)) dly<cz3321/cz3321> (WIK) ZDB-PUB-050913-4
- tax1bp3: (anterior-posterior axis decreased length) WT + MO1-tax1bp3 ZDB-PUB-070409-6
- fkrp: (immobile) AB + MO3-fkrp ZDB-PUB-091215-30; (immobile) AB + MO2-fkrp ZDB-PUB-091215-30; (lethal (sensu genetics)) AB + MO1-fkrp ZDB-PUB-080515-15; 6 more
- sel1l: (morphology) AB + MO2-sel1l ZDB-PUB-171208-7
- unm_m161: (shape) unm_m161<m161> (AB) ZDB-PUB-060503-2
- rnf111 (ring finger protein 111): (bulbous) AB + MO2-rnf111 ZDB-PUB-150127-6; (dead) AB + MO2-rnf111 ZDB-PUB-150127-6; (dead) AB + MO1-rnf111 ZDB-PUB-150127-6
- otud4: (decreased size) AB + MO1-otud4 ZDB-PUB-100105-30
- sgo1: (dead) sgo1<hu13334/hu13334> (TL) ZDB-PUB-220312-4; (eating behavior decreased process quality) sgo1<hu13334/hu13334> (TL) ZDB-PUB-220312-4; (viability) sgo1<hu13334/hu13334> (TL) ZDB-PUB-220312-4; 1 more
- uxs1 (UDP-glucuronate decarboxylase 1): (decreased length) uxs1<w60/w60> ZDB-PUB-100317-28; (anterior-posterior axis dwarf-like) uxs1<hi954Tg/hi954Tg> ZDB-PUB-110110-31
- pleca: (decreased mobility) WT + MO1-pleca ZDB-PUB-150414-8
- surf1: (decreased length) WT + MO1-surf1 ZDB-PUB-070907-25; (lethal (sensu genetics)) WT + MO1-surf1 ZDB-PUB-070907-25; (decreased amount) surf1<cri1/cri1> ZDB-PUB-230217-33; 3 more
- wdr37: (decreased length) WT + CRISPR1-wdr37 ZDB-PUB-190724-22; (viability) WT + CRISPR1-wdr37 ZDB-PUB-190724-22
- vrk1: (decreased length) vrk1<zf4093/zf4093> (AB) ZDB-PUB-230712-36; (decreased amount) vrk1<zf4093/zf4093> (AB) ZDB-PUB-230712-36; (increased amount) vrk1<zf4093/zf4093> (AB) ZDB-PUB-230712-36
- sox9a: (decreased length) sox9a<tw37/tw37> ZDB-PUB-060503-2; (lethal (sensu genetics)) sox9a<tw37/tw37> ZDB-PUB-060503-2; (decreased length) sox9a<tw37/tw37> ZDB-PUB-970210-30; 1 more
- mak16: (curved ventral) mak16<hi1055aTg/hi1055aTg> ZDB-PUB-040708-1
- myt1a: (increased amount) WT + MO1-myt1a ZDB-PUB-160701-5
- myo1ha: (curved ventral) TU + MO1-myo1ha ZDB-PUB-180710-16
- foxd5: (anterior-posterior axis deformed) WT + MO1-foxd5 ZDB-PUB-091023-32; (anterior-posterior axis decreased length) WT + MO1-foxd5 ZDB-PUB-091023-32
- alox12: (decreased amount) WT + MO3-alox12 ZDB-PUB-210616-30
- gstk1 (glutathione S-transferase kappa 1): (increased amount) ko07Tg + CRISPR1-gstk1 ZDB-PUB-160706-2
- niv: (lethal (sensu genetics)) niv<tg229/tg229> ZDB-PUB-060503-2
- tfam: (mitochondrial chromosome decreased amount) WT + CRISPR2-tfam ZDB-PUB-211015-18; (mitochondrial chromosome decreased amount) WT + MO2-tfam ZDB-PUB-211015-18; (decreased length) tfam<nu201/nu201> ZDB-PUB-211015-18; 1 more
- prkaa1: (increased amount) WT + MO2-prkaa1 ZDB-PUB-170214-146
- rpl14: (necrotic) rpl14<hi823Tg/hi823Tg> ZDB-PUB-040708-1; (decreased size) rpl14<hi823Tg/+> (AB/TU) ZDB-PUB-090106-5; (edematous) rpl14<hi823Tg/hi823Tg> ZDB-PUB-040708-1; 1 more
- pomcb: (increased amount) pomcb<ihb413/ihb413> ZDB-PUB-190627-11
- oip5-as1: (decreased amount) oip5-as1<zf3141/zf3141> ZDB-PUB-190507-8
- npnta: (decreased amount) WT + MO2-npnta ZDB-PUB-211101-3; (decreased amount) AB + MO2-npnta ZDB-PUB-250124-3; (dead) WT + MO2-npnta ZDB-PUB-111011-3
- taf1: (anterior-posterior axis bent) taf1<uu1941/uu1941> (AB) ZDB-PUB-190726-3; (decreased pigmentation) taf1<uu1941/uu1941> (AB) ZDB-PUB-190726-3; (decreased size) taf1<uu1941/uu1941> (AB) ZDB-PUB-190726-3; 4 more
- pomca (proopiomelanocortin a): (increased weight) pomca<ihb408/ihb408> ZDB-PUB-190627-11; (increased length) pomca<ihb408/ihb408> ZDB-PUB-190627-11; (cortisol increased amount) pomca<ihb408/ihb408> ZDB-PUB-190627-11; 4 more
- ofd1: (increased curvature) WT + MO1-ofd1 ZDB-PUB-081031-7; (anterior-posterior axis decreased length) WT + MO1-ofd1 ZDB-PUB-140513-226; (decreased length) WT + MO1-ofd1 ZDB-PUB-081031-7; 1 more
- piwil1: (lacks all parts of type sperm) piwil1<hu2479/hu2479> ZDB-PUB-070424-3
- mrpl24: (decreased pigmentation) AB + MO2-mrpl24 ZDB-PUB-200429-17; (decreased size) AB + MO2-mrpl24 ZDB-PUB-200429-17
- col11a1b: (decreased length) AB + MO1-col11a1b ZDB-PUB-200904-1
- plk4: (decreased size) AB/TU + MO2-plk4 + MO3-plk4 ZDB-PUB-170214-276; (cell decreased amount) AB/TU + MO2-plk4 + MO3-plk4 ZDB-PUB-170214-276
- elp3: (decreased amount) WT + MO2-elp3 ZDB-PUB-200207-22; (decreased amount) WT + MO1-elp3 ZDB-PUB-200207-22
- hook2: (morphology) WT + MO2-hook2 ZDB-PUB-190125-5; (decreased life span) WT + MO2-hook2 ZDB-PUB-190125-5
- myo18b: (decreased life span) myo18b<pc25/pc25> (TU) ZDB-PUB-170121-6; (decreased life span) myo18b<pc26/pc26> (TU) ZDB-PUB-170121-6; (bent) myo18b<pc26/pc26> (TU) ZDB-PUB-170121-6; 5 more
- myl1: (increased curvature) WT + MO1-myl1 ZDB-PUB-180915-5; (increased curvature) WT + MO2-myl1 ZDB-PUB-180915-5
- srcap: (morphology) TU + MO1-srcap ZDB-PUB-180223-37
- myo9ab: (curved) WT + CRISPR2-myo9ab ZDB-PUB-190810-1; (curved) WT + CRISPR1-myo9ab ZDB-PUB-190810-1
- atrip: (decreased length) atrip<kh37/kh37> ZDB-PUB-210815-5
- extl2: (decreased length) AB + MO1-extl2 ZDB-PUB-200527-12
- tbk1: (viability) AB + CRISPR3-tbk1 + CRISPR4-tbk1 + CRISPR5-tbk1 + CRISPR6-tbk1 ZDB-PUB-250313-33; (decreased amount) AB + MO1-tbk1 ZDB-PUB-250313-33; (increased amount) AB + CRISPR3-tbk1 + CRISPR4-tbk1 + CRISPR5-tbk1 + CRISPR6-tbk1 ZDB-PUB-250313-33; 6 more
- trpv6: (morphology) trpv6<mi604/mi604>; mi602Tg ZDB-PUB-190919-2; (increased amount) trpv6<mi604/mi604>; mi602Tg ZDB-PUB-190919-2; (decreased life span) trpv6<mi605/mi605>; mi602Tg ZDB-PUB-190919-2; 2 more
- bxe: (viability) bxe<tz214c/tz214c> ZDB-PUB-970210-20
- fig4a: (decreased life span) fig4a<cq35/cq35> (AB) ZDB-PUB-210429-6; (dead) fig4a<cq35/cq35> (AB) ZDB-PUB-210429-6
- clcn7: (increased amount) AB + MO1-clcn7 ZDB-PUB-190315-5; (decreased amount) AB + MO1-clcn7 ZDB-PUB-190315-5; (absent) AB + MO1-clcn7 ZDB-PUB-190315-5; 1 more
- mdm2: (apoptotic) mdm2<sq28/sq28> ZDB-PUB-150311-20; (increased amount) mdm2<sq25/sq25> ZDB-PUB-150311-20; (increased amount) mdm2<sq28/sq28> ZDB-PUB-150311-20; 15 more
- si:ch211-71m22.1: (anterior-posterior axis curved) AB + MO1-si:ch211-71m22.1 ZDB-PUB-140821-3
- crk (CRK proto-oncogene, adaptor protein): (edematous) TU + CRISPR1-crk + CRISPR2-crk + CRISPR3-crk + CRISPR4-crk ZDB-PUB-200615-13
- slc2a2: (dead) AB/TL + MO1-slc2a2 ZDB-PUB-141009-5; (dead) AB/TL + MO3-slc2a2 ZDB-PUB-141009-5
- kcnh4a: (decreased amount) kcnh4a<biu8/biu8> ZDB-PUB-151002-1
- ntn1a: (lacks parts or has fewer parts of type intersegmental vessel) y1Tg + MO1-ntn1a ZDB-PUB-090424-28; (lacks all parts of type dorsal longitudinal anastomotic vessel) y1Tg + MO1-ntn1a ZDB-PUB-090424-28; (lacks parts or has fewer parts of type parachordal vessel) y1Tg + MO3-ntn1a ZDB-PUB-090424-28; 1 more
- wnt3a: (decreased length) AB + MO1-wnt3a ZDB-PUB-050318-19
- fbl: (increased amount) fbl<hi2581Tg/hi2581Tg> ZDB-PUB-180227-2; (decreased amount) fbl<hi2581Tg/hi2581Tg> ZDB-PUB-180227-2; (decreased pigmentation) fbl<hi2581Tg/hi2581Tg> ZDB-PUB-180227-2; 1 more
- unm_tc320a: (shape) unm_tc320a<tc320a> ZDB-PUB-060503-2
- wee1: (shape) wee1<hi2479Tg/hi2479Tg> ZDB-PUB-040708-1; (structure) wee1<hi2479Tg/hi2479Tg> ZDB-PUB-040708-1; (viability) wee1<hi2479Tg/hi2479Tg> ZDB-PUB-040708-1
- dlst: (decreased size) dlst<hi1903cTg/hi1903cTg>; zdf8Tg ZDB-PUB-160216-7
- polr1b: (degree of pigmentation) AB + MO1-polr1b ZDB-PUB-191029-1; (decreased size) AB + MO1-polr1b ZDB-PUB-191029-1
- arl13b: (shape) arl13b<hi459Tg> ZDB-PUB-060503-2; (curved ventral) arl13b<hi459Tg/hi459Tg> ZDB-PUB-040708-1; (curved) arl13b<hi459Tg/hi459Tg> ZDB-PUB-160508-6; 1 more
- acvr1l: (anterior-posterior axis increased length) WT + MO2-acvr1l + MO4-acvr1l ZDB-PUB-200909-8; (lethal (sensu genetics)) acvr1l<tm110b/tm110b> (TU) ZDB-PUB-060503-2; (dead) WT + MO2-acvr1l + MO4-acvr1l ZDB-PUB-200909-8; 9 more
- mto1: (glycyl-tRNA aminoacylation decreased occurrence) mto1<zf3385/zf3385> (AB) ZDB-PUB-210410-11; (lysyl-tRNA aminoacylation decreased occurrence) mto1<zf3385/zf3385> (AB) ZDB-PUB-210410-11; (leucyl-tRNA aminoacylation decreased occurrence) mto1<zf3385/+> (AB) ZDB-PUB-210410-11; 10 more
- trnt1: (dead) trnt1<hg39/hg39> ZDB-PUB-180305-2; (decreased life span) trnt1<hg39/hg39> ZDB-PUB-180305-2; (dead) trnt1<hg38/hg38> ZDB-PUB-180305-2; 1 more
- nav3: (viability) nav3<zf4144/zf4144> (TU) ZDB-PUB-220119-2
- larp6a: (decreased size) WT + MO1-larp6a + MO2-larp6a ZDB-PUB-090616-8
- homer1b: (anterior-posterior axis bent) twu3Tg + MO1-homer1b ZDB-PUB-130903-21
- lztfl1: (viability) lztfl1<hu2127/hu2127> ZDB-PUB-100504-24; (quality) lztfl1<hu2127/hu2127> ZDB-PUB-100504-24
- rnaset2: (viability) rnaset2<sh532/sh532> ZDB-PUB-200403-184; (swimming behavior process quality) rnaset2<sh532/sh532> ZDB-PUB-200403-184; (decreased behavioural activity) rnaset2<sh532/sh532> ZDB-PUB-200403-184; 1 more
- rpl11: (increased amount) rpl11<hi3820bTg/hi3820bTg> ZDB-PUB-171212-7; (increased amount) rpl11<hi3820bTg/hi3820bTg> ZDB-PUB-180328-1; (ribosome decreased amount) rpl11<hi3820bTg/hi3820bTg> ZDB-PUB-171212-7; 8 more

Phenotype: whole organism
Anatomical structure that is an individual member of Danio rerio.
Identifier: ZFA:0001094
Synonyms: multi-cellular organism
Parent terms: is a anatomical structure
Child terms with annotated genes: male organism (192); female organism (191); compound organ (5034); embryonic structure (906); organism subdivision (4720); anatomical system (6111); portion of organism substance (709); cell (3146)
